SKMEL30 SKIN
Homo sapiens, Enrichr library Cancer Cell Line Encyclopedia

Set type: genes highly expressed in a cancer cell line relative to other lines
Resource: https://portals.broadinstitute.org/ccle/home

Genes (105):
- LOC401022
- STK32A (serine/threonine kinase 32A)
- MMP8 (matrix metallopeptidase 8)
- LOC100505498 (uncharacterized LOC100505498)
- NPPC (natriuretic peptide C)
- TBC1D7 (TBC1 domain family member 7)
- LHFPL1 (LHFPL tetraspan subfamily member 1)
- SCUBE2 (signal peptide, CUB domain and EGF like domain containing 2)
- CPN1 (carboxypeptidase N subunit 1)
- RENBP (renin binding protein)
- HTR2B (5-hydroxytryptamine receptor 2B)
- XYLB (xylulokinase)
- S100B (S100 calcium binding protein B)
- TYR (tyrosinase)
- TEX41 (testis expressed 41)
- PPFIA1 (PPFI scaffold protein A1)
- TDRD9 (tudor domain containing 9)
- FOXD3 (forkhead box D3)
- CDH19 (cadherin 19)
- H1-5 (H1.5 linker histone, cluster member)
- SPCS2 (signal peptidase complex subunit 2)
- FABP3 (fatty acid binding protein 3)
- SHC4 (SHC adaptor protein 4)
- GOLGA7B (golgin A7 family member B)
- SLC16A6 (solute carrier family 16 member 6)
- CITED1 (Cbp/p300 interacting transactivator with ED-rich tail 1)
- BEST1 (bestrophin 1)
- SLC25A16 (solute carrier family 25 member 16)
- NEU3 (neuraminidase 3)
- GAPDHS (glyceraldehyde-3-phosphate dehydrogenase, spermatogenic)
- DAAM2 (dishevelled associated activator of morphogenesis 2)
- LOC641518
- DSTYK (dual serine/threonine and tyrosine protein kinase)
- TMEM272 (transmembrane protein 272)
- APOLD1 (apolipoprotein L domain containing 1)
- CHL1-AS2 (CHL1 antisense RNA 2)
- KRTAP7-1 (keratin associated protein 7-1)
- ROPN1 (rhophilin associated tail protein 1)
- GJB1 (gap junction protein beta 1)
- PI15 (peptidase inhibitor 15)
- OCA2 (OCA2 melanosomal transmembrane protein)
- LOC100506115
- TYRP1 (tyrosinase related protein 1)
- EDNRB (endothelin receptor type B)
- MITF (melanocyte inducing transcription factor)
- CAPN3 (calpain 3)
- GPR143 (G protein-coupled receptor 143)
- MC1R (melanocortin 1 receptor)
- GPM6B (glycoprotein M6B)
- TAF7L (TATA-box binding protein associated factor 7 like)
- ARMC9 (armadillo repeat containing 9)
- TRPM1 (transient receptor potential cation channel subfamily M member 1)
- SGCD (sarcoglycan delta)
- SORBS1 (sorbin and SH3 domain containing 1)
- DIPK1C (divergent protein kinase domain 1C)
- PMEL (premelanosome protein)
- MYOZ2 (myozenin 2)
- LINC00323 (long independently transcribed non-coding RNA 323)
- MLANA (melan-A)
- TRIM63 (tripartite motif containing 63)
- CCL18 (C-C motif chemokine ligand 18)
- LINC00518 (long independently transcribed non-coding RNA 518)
- LOC100130357 (uncharacterized LOC100130357)
- TEKT3 (tektin 3)
- CHL1 (cell adhesion molecule L1 like)
- DCT (dopachrome tautomerase)
- CYP2A7 (cytochrome P450 family 2 subfamily A member 7)
- PCDHGA11 (protocadherin gamma subfamily A, 11)
- SOX10 (SRY-box transcription factor 10)
- SLC67A1-AS (SLC67A1 antisense RNA)
- PARD6G (par-6 family cell polarity regulator gamma)
- C10orf90 (chromosome 10 open reading frame 90)
- DLL3 (delta like canonical Notch ligand 3)
- ABCB5 (ATP binding cassette subfamily B member 5)
- RXRG (retinoid X receptor gamma)
- A2M (alpha-2-macroglobulin)
- SLC5A4 (solute carrier family 5 member 4)
- CLPB (ClpB family mitochondrial disaggregase)
- CSPG4 (chondroitin sulfate proteoglycan 4)
- GPR161 (G protein-coupled receptor 161)
- DNAJC13 (DnaJ heat shock protein family (Hsp40) member C13)
- MLIP (muscular LMNA interacting protein)
- HLA-F-AS1 (HLA-F antisense RNA 1)
- IDI2-AS1 (IDI2 antisense RNA 1)
- LINC00589 (long independently transcribed non-coding RNA 589)
- SLC45A2 (solute carrier family 45 member 2)
- CPB2 (carboxypeptidase B2)
- BAIAP2L2 (BAR/IMD domain containing adaptor protein 2 like 2)
- ZNF697 (zinc finger protein 697)
- NR4A3 (nuclear receptor subfamily 4 group A member 3)
- CA14 (carbonic anhydrase 14)
- ART3 (ADP-ribosyltransferase 3 (inactive))
- IL12RB2 (interleukin 12 receptor subunit beta 2)
- TBC1D16 (TBC1 domain family member 16)
- KCNH1 (potassium voltage-gated channel subfamily H member 1)
- TRIM51 (tripartite motif-containing 51)
- S100A1 (S100 calcium binding protein A1)
- SDC3 (syndecan 3)
- LOC645591
- PAX3 (paired box 3)
- CDK5R1 (cyclin dependent kinase 5 regulatory subunit 1)
- LINC00520 (long independently transcribed non-coding RNA 520)
- PLP1 (proteolipid protein 1)
- KCNN2 (potassium calcium-activated channel subfamily N member 2)
- TBX20 (T-box transcription factor 20)
